GO term: CD4-positive, alpha-beta T cell costimulation
Species: Macaca mulatta
Database: Gene Ontology annotations
Description: The process of providing, via surface-bound receptor-ligand pairs, a second, antigen-independent, signal in addition to that provided by the T cell receptor to augment CD4-positive, alpha-beta T cell activation.
Identifier: GO:0035783
Synonyms: CD4-positive, alpha beta T cell costimulation
Parent terms: is a T cell costimulation; is a positive regulation of CD4-positive, alpha-beta T cell activation
Aspect: biological process
Evidence codes: IEA electronic annotation

Genes annotated directly (1):
- CD81 (CD81 molecule): involved in, IEA
